PMC6547541-13059 2019 1713 MOESM2 ESM.xlsx-Eig UP-Unnamed 30
Homo sapiens, Enrichr library Rummagene signatures

Study: PMC6547541
Set type: gene sets mined from supplementary tables of open-access papers
Resource: https://rummagene.com/

Labelled up (42):
HLA-DRB1, HLA-DRB3, HLA-DRB4, HLA-DRB5, LARP1, NCK2, NKX2-2, NR6A1, PIGR, PRSS22, PSD, PSME1, PYCARD, RGS11, RGS3, RHBDF1, RHBDL2, RIMBP2, SCNN1A, SLC38A3, SRF, SSH3, STAP2, SV2A, SYP,
TESC, TMEM63A, TRIM6, TRIOBP, TUBB4A, TXN, UGT2B10, UGT2B11, UGT2B15, UGT2B17, UGT2B28, UGT2B4, UGT2B7, VWC2L, WFS1, ZBTB42, ZFP36L2
